Organism: Caenorhabditis elegans
Source: WormEnrichr library GO Biological Process AutoRIF
Set type: genes linked to the term through PubMed papers that mention both

Genes (10):
- eat-4 (Major facilitator superfamily (MFS) profile domain-containing protein;putative vesicular glutamate transporter eat-4)
- crh-1 (CREB homolog crh-1)
- F46C5.9 (WD_REPEATS_REGION domain-containing protein)
- glr-1 (Glutamate receptor 1)
- cmk-1 (Calcium/calmodulin-dependent protein kinase type 1)
- skn-1 (BZIP domain-containing protein;Protein skinhead-1)
- rgs-3 (RGS domain-containing protein;Regulator of G-protein signaling rgs-3)
- lig-4 (DNA ligase IV)
- ckk-1 (Calcium/calmodulin-dependent protein kinase kinase)
- puf-9 (PUM-HD domain-containing protein)

Set: negative regulation of synaptic transmission (GO:0050805)
